GO0045786 negative regulation of cell cycle
Homo sapiens, miEAA, miRWalk GO mature

microRNAs (90):
- hsa-let-7a-5p
- hsa-let-7b
- hsa-let-7b-5p
- hsa-miR-1-3p
- hsa-miR-103a-3p
- hsa-miR-107
- hsa-miR-10a-5p
- hsa-miR-10b-5p
- hsa-miR-124-3p
- hsa-miR-125b-5p
- hsa-miR-129-5p
- hsa-miR-1301-3p
- hsa-miR-1303
- hsa-miR-130a-3p
- hsa-miR-130b-3p
- hsa-miR-132-3p
- hsa-miR-133b
- hsa-miR-137-3p
- hsa-miR-138-5p
- hsa-miR-145-5p
- hsa-miR-148b-3p
- hsa-miR-149-5p
- hsa-miR-155-5p
- hsa-miR-15a-5p
- hsa-miR-16-5p
- hsa-miR-17-5p
- hsa-miR-181b-5p
- hsa-miR-182-5p
- hsa-miR-183-5p
- hsa-miR-185-5p
- hsa-miR-186-5p
- hsa-miR-18a-3p
- hsa-miR-191-5p
- hsa-miR-192-5p
- hsa-miR-193b-3p
- hsa-miR-195-5p
- hsa-miR-196a-5p
- hsa-miR-197-3p
- hsa-miR-200a-3p
- hsa-miR-200b-3p
- hsa-miR-203a-3p
- hsa-miR-208a-3p
- hsa-miR-21-5p
- hsa-miR-215-5p
- hsa-miR-218-5p
- hsa-miR-22-3p
- hsa-miR-222-3p
- hsa-miR-223-3p
- hsa-miR-24-3p
- hsa-miR-26a-5p
- hsa-miR-26b-5p
- hsa-miR-29a-3p
- hsa-miR-29b-3p
- hsa-miR-29c-3p
- hsa-miR-301a-3p
- hsa-miR-30a-3p
- hsa-miR-30a-5p
- hsa-miR-30c-5p
- hsa-miR-31-3p
- hsa-miR-31-5p
- hsa-miR-320a-3p
- hsa-miR-324-5p
- hsa-miR-335-5p
- hsa-miR-342-3p
- hsa-miR-34a-5p
- hsa-miR-34b-3p
- hsa-miR-34b-5p
- hsa-miR-375-3p
- hsa-miR-421
- hsa-miR-423-3p
- hsa-miR-424-5p
- hsa-miR-449a
- hsa-miR-449b-5p
- hsa-miR-484
- hsa-miR-499a-5p
- hsa-miR-505-3p
- hsa-miR-532-5p
- hsa-miR-615-3p
- hsa-miR-633
- hsa-miR-671-5p
- hsa-miR-744-5p
- hsa-miR-766-3p
- hsa-miR-877-3p
- hsa-miR-877-5p
- hsa-miR-9-5p
- hsa-miR-92a-3p
- hsa-miR-93-3p
- hsa-miR-93-5p
- hsa-miR-935
- hsa-miR-98-5p
